# Signet ring cell carcinoma

Organism: Homo sapiens
Source: Enrichr library Rare Diseases AutoRIF ARCHS4 Predictions
Set type: genes associated with a disease
Resource: https://amp.pharm.mssm.edu/geneshot/

Genes (200):
LASP1, FUT3, CALR, SDC4, U2AF2, OGFR, ITPKC, ZDHHC5, TGOLN2, PHRF1, PCK2, HDGF, CLRN3, TRAF7, NECTIN2, EPCAM, MLEC, F11R, MYO1E, MST1R, GAA, CYFIP1, ACIN1, WDR1, MAPKAPK2,
CTSH, PLXNB2, MUC13, CAPNS1, MGAT1, TMEM214, LGALS3BP, CTNND1, ACTN4, UPF1, CERS2, MINK1, PIM3, P4HB, ERGIC1, MOGS, AKT1, UNC93B1, TMEM127, NUCB1, GPA33, CEP170B, CNOT12, MVP, CLDN7,
LRP10, SEC16A, GANAB, MAN2B1, CORO1B, ANPEP, NOMO1, ELMO3, NHSL3, TICAM1, SLC4A2, GCN1, ANXA11, KHNYN, PHGR1, DNM2, TRIP10, CTSD, SDF4, COPG1, SLC39A14, GUCY2C, HNF4A, TAOK2, HSD11B2,
TMEM63B, GNB2, EIF4G1, FABP1, EPS8L3, SLC39A7, ISY1-RAB43, SDCBP2, PDIA4, CTNNA1, PACSIN2, TRIM25, FCGBP, CDC42BPB, MGAT4B, NAGLU, CANT1, FAM3D, PKP3, SUPT6H, SERINC2, CHMP4B, BLTP2, SBNO2, LRRC59,
LAMP1, PI4K2B, FXYD3, B3GNT3, CAPN1, CDX1, SQOR, ITPR3, SEPTIN9, HDLBP, ARFGEF2, GRN, PRR15L, MYO1D, APH1A, LRP5, AOC1, SZRD1, LGALS4, LAD1, KIAA2013, GAK, ABCD1, PLCB3, ARHGEF11,
PCNX3, TNIP1, CCL15-CCL14, IL13RA1, EIF3B, ARHGEF5, ESRP2, BCL3, ANAPC2, SPSB1, ACSL5, CDH1, KDM5C, SPINT1, ENTPD8, RNPEP, MYO5B, UBE2Z, TM9SF3, MOGAT2, NFKB2, NBL1, CTSZ, SEC61A1, TMBIM1,
PDIA3, CDH17, EPS8L2, SELENOP, TJP2, SMARCD2, GNA11, CNOT1, FLII, MISP, KLF5, SRC, GMDS, INF2, RRBP1, RPN1, APLP2, CLDN23, SMG5, ZC3H12A, ESRRA, TJP3, CLUH, CLDN4, FAM120A,
JUP, RAB5C, ST14, SURF4, INPPL1, TM9SF4, MYH14, CES2, PRSS8, LSR, VAV2, STK24, GRINA, TSPAN8, ABCC1, NACC1, ARHGEF16, SACK1H, CGN, PTBP1, RAB35, ERF, ATP1A1, TMEM54, NOP9
